# NONHSAG046902

Organism: Homo sapiens
Source: miEAA, NPInter mature

microRNAs (2):
- hsa-miR-155-3p
- hsa-miR-221-3p
